GO term: hormone metabolic process
Species: Macaca mulatta
Database: Gene Ontology annotations
Description: The chemical reactions and pathways involving any hormone, naturally occurring substances secreted by specialized cells that affects the metabolism or behavior of other cells possessing functional receptors for the hormone.
Identifier: GO:0042445
Synonyms: hormone metabolism
Parent terms: is a metabolic process; is a regulation of hormone levels
Child terms with annotated genes: C21-steroid hormone metabolic process (17); androgen metabolic process (18); estrogen metabolic process (23); mineralocorticoid metabolic process (5); peptide hormone processing (27); melatonin metabolic process (2); thyroid hormone metabolic process (14); hormone biosynthetic process (31); hormone catabolic process (10); retinol metabolic process (40); retinoic acid metabolic process (17)
Aspect: biological process
Evidence codes: IEA electronic annotation

Genes annotated directly: involved in, IEA (8):
- CYP1A2 (cytochrome P450 family 1 subfamily A member 2)
- CYP17A1 (cytochrome P450 family 17 subfamily A member 1)
- CYP1A1 (cytochrome P450 family 1 subfamily A member 1)
- PAPSS2 (3'-phosphoadenosine 5'-phosphosulfate synthase 2)
- CYP1D1 (cytochrome P450 family 1 subfamily D member 1)
- GHR (growth hormone receptor)
- ACE (angiotensin I converting enzyme)
- CYP1B1 (cytochrome P450 family 1 subfamily B member 1)

Further genes annotated to more specific terms (133):
RPE65, PNPLA4, DUOX1, CHST8, CYP2C18, SLC5A5, CRYM, ALDH1A2, RDH10, PCSK6, CACNA1H, CYP26C1, ECE2, MME, SPP1, STAR, LIPE, ADAM10, RBP4, ALDH1A1, SULT1B1, LOC709132, REN, CYP46A1, CTSB,
LOC100424103, MED1, HSD17B11, CYP3A4, RDH8, ATP6AP2, AKR1C2, PCSK2, RDH13, PRCP, PLB1, CTSK, TPO, FURIN, ACE2, YIPF5, LOC713150, LOC699486, ANPEP, A0A1D5Q1A9, LOC720399, PCSK5, HSD17B1, LOC709234, CPA4,
RDH12, CYP21A2, CYP2S1, ECE1, CYP26A1, HSD17B10, HSD17B6, RETSAT, DHRS3, IYD, PNLIP, ENPEP, PRKCD, AKR1C1, PREP, SRD5A1, MEP1A, AWAT2, ALDH1A3, LOC713738, DGAT1, HSD17B2, SLC30A8, HSD17B7, SRD5A2,
PCSK4, CYP2W1, CYP11B2, SLC26A7, LOC702851, DGAT2, EDNRB, LOC106996453, ASMT, FDX1, DHRS7, RBP1, AANAT, CYP19A1, TG, HSD3B1, CEL, HSD3B2, HSD17B12, CORIN, DIO1, SNRPA1, CYP11A1, RDH11, CPA3,
PRKCE, DUOX2, RDH16, ADH4, PCSK1, LOC711440, TSPO, PCSK1N, CES2, LRAT, PDX1, CYP26B1, P4HB, LOC722798, CYP11B1, DHRS9, SDR9C7, ADH1B, RDH14, SDR16C5, ADH1A2, HSD17B3, CPQ, PNPLA2, IDE,
SULT1E1, HSD17B4, SULT2A1, AKR1D1, HSD17B8, ADH6, UGT1A1, CYP3A43
